uterine pi cell
Caenorhabditis elegans, Alliance of Genome Resources curated wild-type expression

any of six ventral uterine intermediate precursor cells that are adjacent to the anchor cell and whose progeny are fated to become uv1 and utse cells.

Identifier: WBbt:0007813
Parent terms: is a blast cell

Genes expressed here (5):
- egl-13 (HMG box domain-containing protein;Transcription factor egl-13): (Nematoda Life Stage, in situ reporter) PMID:14560015
- fos-1 (Transcription factor fos-1): (Nematoda Life Stage, in situ reporter) PMID:17942488
- lin-11 (Protein lin-11): (Nematoda Life Stage, in situ reporter) PMID:18950616
- madd-2 (E3 ubiquitin-protein ligase TRIM9): (Nematoda Life Stage, in situ reporter) PMID:23201576
- nhr-67 (Nuclear hormone receptor family member nhr-67): (Nematoda Life Stage, in situ reporter) PMID:21718694
